# Li-Fraumeni-Like Syndrome

Organism: Homo sapiens
Source: Harmonizome dataset DisGeNET Gene-Disease Associations
Set type: disease
Association: gene-disease associations curated from genetic association studies
Measurement: genetic association by data aggregation from genome-wide association and other genetic association studies

Genes (10):
- BRCA1 (BRCA1 DNA repair associated)
- BRCA2 (BRCA2 DNA repair associated)
- CHEK2 (checkpoint kinase 2)
- CSHL1 (chorionic somatomammotropin hormone like 1)
- DRC4 (dynein regulatory complex subunit 4)
- MDM2 (MDM2 proto-oncogene)
- POT1 (protection of telomeres 1)
- RBPJ (recombination signal binding protein for immunoglobulin kappa J region)
- SMPX (small muscle protein X-linked)
- TP53 (tumor protein p53)

Link: https://www.disgenet.org/browser/0/1/0/C2675080
